# MP_ABNORMAL_OVIDUCT_MORPHOLOGY

Organism: Mus musculus
Source: MSigDB 2026.2.Mm, Mammalian Phenotype Ontology

any structural anomaly of the tube through which the ova pass from the ovary to the uterus

Members (16):
- Foxc1 (forkhead box C1)
- Safb (scaffold attachment factor B)
- Pax2 (paired box 2)
- Gmnc (geminin coiled-coil domain containing)
- Postn (periostin, osteoblast specific factor)
- Tubb4b (tubulin, beta 4B class IVB)
- Wnt7a (WNT family member 7A)
- Foxj1 (forkhead box J1)
- Kif19a (kinesin family member 19A)
- Emx2 (empty spiracles homeobox 2)
- Pax8 (paired box 8)
- Vgf (VGF nerve growth factor inducible)
- Wnt9b (WNT family member 9B)
- Trp63 (transformation related protein 63)
- Mcidas (multiciliate differentiation and DNA synthesis associated cell cycle protein)
- Cbl (Cbl proto-oncogene)

Exact source: MP:0003574
